# Scavenger receptors (SCAR)

Organism: Homo sapiens
Source: HGNC gene groups

Scavenger receptors are a group of receptors that recognize modified low-density lipoprotein (LDL) by oxidation or acetylation. This naming is based on a function of cleaning (scavenging): Scavenger receptors widely recognize and take up macromolecules that have a negative charge, like modified LDL.

Members (27):
- LY75 (lymphocyte antigen 75)
- MSR1 (macrophage scavenger receptor 1)
- SSC5D (scavenger receptor cysteine rich family member with 5 domains)
- CD14 (CD14 molecule)
- STAB1 (stabilin 1)
- SCARA3 (scavenger receptor class A member 3)
- MRC1 (mannose receptor C-type 1)
- OLR1 (oxidized low density lipoprotein receptor 1)
- CD163L1 (CD163 molecule like 1)
- CD36 (CD36 molecule (CD36 blood group))
- STAB2 (stabilin 2)
- AGER (advanced glycosylation end-product specific receptor)
- CLEC7A (C-type lectin domain containing 7A)
- SCARF1 (scavenger receptor class F member 1)
- SSC4D (scavenger receptor cysteine rich family member with 4 domains)
- SCARB2 (scavenger receptor class B member 2)
- SCARF2 (scavenger receptor class F member 2)
- MARCO (macrophage receptor with collagenous structure)
- CXCL16 (C-X-C motif chemokine ligand 16)
- CD163 (CD163 molecule)
- CD68 (CD68 molecule)
- CD209 (CD209 molecule)
- SCARA5 (scavenger receptor class A member 5)
- SCARB1 (scavenger receptor class B member 1)
- CD207 (CD207 molecule)
- MEGF10 (multiple EGF like domains 10)
- COLEC12 (collectin subfamily member 12)

Identifier: HGNC group 1253
